Organism: Rattus norvegicus
Source: Rat Genome Database disease ontology annotations
Evidence codes: ISO sequence orthology

Genes annotated directly (1):
- Gale (UDP-galactose-4-epimerase): ISO from OMIM; ISO from ClinVar PMID:16301867

Disease: THROMBOCYTOPENIA 13
This disease is an autosomal recessive disorder characterized mainly by congenital thrombocytopenia resulting in increased bleeding. Platelets tend to be enlarged (macrothrombocytopenia) and/or gray and show functional defects.
Identifier: DOID:9006866
Synonyms: syndromic thrombocytopenia-13; THC13; thrombocytopenia 13, syndromic; thrombocytopenia, autosomal recessive, 13
Parent terms: is a thrombocytopenia
